# abnormal tail bud morphology

Organism: Xenopus tropicalis
Source: Xenbase phenotype annotations

Any unspecified morphological anomaly of the tail bud, such as, for example, abnormal shape or colour.

Genes whose perturbation gives this phenotype (24):
- ahnak (AHNAK nucleoprotein): morpholino injection PMID:17112317
- chn2 (chimerin 2): morpholino injection PMID:17112317
- dynlt1 (dynein light chain Tctex-type 1): morpholino injection PMID:17112317
- fzd6 (frizzled class receptor 6): morpholino injection PMID:17112317
- fzd7 (frizzled class receptor 7): morpholino injection PMID:17112317
- ing2 (inhibitor of growth family member 2): morpholino injection PMID:17112317
- ing5 (inhibitor of growth family member 5): morpholino injection PMID:17112317
- inhbb (inhibin subunit beta B): morpholino injection PMID:17112317
- itgb1 (integrin subunit beta 1): morpholino injection PMID:17112317
- klf11 (KLF transcription factor 11): morpholino injection PMID:17112317
- lhx1 (LIM homeobox 1): morpholino injection PMID:17112317
- nodal3 (nodal homolog 3, gene 1): morpholino injection PMID:17112317
- nradd (neurotrophin receptor associated death domain): morpholino injection PMID:17112317
- padi2 (peptidyl arginine deiminase 2): morpholino injection PMID:17112317
- smad7 (SMAD family member 7): morpholino injection PMID:17112317
- sugt1 (SGT1 homolog, MIS12 kinetochore complex assembly cochaperone): morpholino injection PMID:17112317
- tbx2 (T-box 2): morpholino injection PMID:17112317
- tbxt (T-box transcription factor T): morpholino injection PMID:17112317
- tgif2 (TGFB induced factor homeobox 2): morpholino injection PMID:17112317
- timm29 (translocase of inner mitochondrial membrane 29): morpholino injection PMID:17112317
- tp53 (tumor protein p53): morpholino injection PMID:17112317
- tsg101 (tumor susceptibility 101): morpholino injection PMID:17112317
- znf326 (zinc finger protein 326): morpholino injection PMID:17112317
- znf674 (zinc finger protein 674): morpholino injection PMID:17112317

Identifier: XPO:0102390
Synonyms: abnormal morphology of tail bud
